Organism: Mus musculus
Source: MSigDB 2026.2.Mm, GO biological process

Members (12):
- Tnfsf18 (tumor necrosis factor (ligand) superfamily, member 18)
- Brd2 (bromodomain containing 2)
- Il23a (interleukin 23, alpha subunit p19)
- Lgals1 (lectin, galactose binding, soluble 1)
- Tbx21 (T-box 21)
- Opa1 (OPA1, mitochondrial dynamin like GTPase)
- Loxl3 (lysyl oxidase-like 3)
- Brd4 (bromodomain containing 4)
- Stat5a (signal transducer and activator of transcription 5A)
- Ep300 (E1A binding protein p300)
- Jak3 (Janus kinase 3)
- Cd69 (CD69 antigen)

Gene list: GOBP_REGULATION_OF_T_HELPER_17_CELL_LINEAGE_COMMITMENT
regulation of T-helper 17 cell lineage commitment
Exact source: GO:2000328
